Gene set: Epilepsy partial familial
Species: Homo sapiens
Database: Enrichr library Rare Diseases GeneRIF ARCHS4 Predictions
Set type: genes associated with a disease
Resource: https://www.ncbi.nlm.nih.gov/gene/about-generif

Genes (200):
MGAT5B NRGN GABBR1 CHRM1 STX1A SLC8A2 SNCB CPNE6 RAB3A CEND1 SULT4A1 IDS CLSTN3 TMEM59L RAB6B DNAJC6 EPB41L1 KIF5A NRXN2 CDK5R2 APLP1 PPP2R2C BRSK1 SLC6A7 CA11
KCNT1 LGI3 NAPB SLC6A1 SLC6A17 SYP DIRAS1 RPH3A PIANP CHD5 PREPL KCNH3 KCNS1 KIAA0513 VSNL1 PPFIA3 ENO2 FAM131B TMEM151A CAMK2A SPTAN1 FAIM2 KIF3C CNTNAP1 RUNDC3A
SCN2B THRA SYT1 PLEKHB1 SYT11 IQSEC3 SEPTIN3 PCDHGC5 TUBB4A ZNF365 GAS7 SYNGR1 KIF1A PPP3R1 CCK ASPNAT MBP SYN2 BSN GRIN1 PTPN5 RAP1GAP JPH3 SNAP25 PHF24
SEPTIN4 DLG4 ARNT2 CLIP3 ADAM11 CPLX2 KCNQ2 PACSIN1 LMTK3 CAMK2N1 DDN NCS1 NDRG2 ATP1A3 ADGRL1 PHYHIP LYNX1 PKD1 ADCY1 DOCK3 SLC12A5 STMN3 B3GAT1 CAMK2B FBXL16
GNAO1 SV2B MAP3K10 CALY UNC5A RASGRF1 KCNA2 HAPLN4 OLFM1 RIMS3 RBFOX1 AK5 PNMA8B GABRA1 NPTXR SRCIN1 NCDN MTURN ARHGEF25 PDZD4 TPPP NYAP1 NPTX1 MAPT TEF
ATP2B3 ATP1B2 CAMKK2 GRIN2A DLGAP3 KCNJ4 PRKAR1B SLC25A23 SPTBN4 SCAMP5 ABCA2 STXBP1 SNPH CABP1 KCNJ9 DNAJB2 ATP2B2 VAMP2 YWHAH NDRG4 UNC13A SNAP91 SEPTIN5 TMEM130 CALM1
TMOD2 FAM163B GABBR2 KNDC1 YWHAG HPCA GDI1 SLC22A17 ADGRB2 MAPK8IP2 ATP6V0A1 DNM1 PPFIA4 SYN1 CHN1 DIRAS2 AGAP2 MAPRE3 SV2A MAPK8IP1 PIP5K1C RAPGEF4 CASKIN1 KCNC3 PSD
MAP1A RP5-1187M17.10 PRRT1 HCN2 PAQR6 SLC17A7 DLGAP1 APBB1 STX1B GPRC5B NGEF HPCAL4 CPLX1 SYNPR TMEM151B JPH4 PRKCZ GALNT17 CADM3 GABRD ARHGEF4 PRRT2 KCNC1 CALM3 SLC1A2
